Organism: Homo sapiens
Source: miEAA, Cellular miRNAome Highly expressed mature

microRNAs (13):
hsa-let-7a-5p, hsa-let-7f-5p, hsa-let-7g-5p, hsa-miR-101-3p, hsa-miR-142-5p, hsa-miR-146b-5p, hsa-miR-150-5p, hsa-miR-155-5p, hsa-miR-16-5p, hsa-miR-181a-5p, hsa-miR-21-5p, hsa-miR-26a-5p, hsa-miR-92a-3p

microRNA set: Highly expressed in CD4 lymphocyte
